heparan sulfate N-deacetylase activity
Gallus gallus, Gene Ontology annotations

Catalysis of the reaction: H2O + [heparan sulfate]-N-acetyl-alpha-D-glucosamine = acetate + H+ + [heparan sulfate]-alpha-D-glucosamine.

Identifier: GO:0102140
Parent terms: is a deacetylase activity; is a carboxylic ester hydrolase activity
Aspect: molecular function
Evidence codes: IEA electronic annotation

Genes annotated directly (3):
- NDST3 (N-deacetylase and N-sulfotransferase 3): enables, IEA
- NDST1 (N-deacetylase and N-sulfotransferase 1): enables, IEA
- NDST2 (N-deacetylase and N-sulfotransferase 2): enables, IEA
